positive regulation of protein localization to nucleus
Drosophila melanogaster, Gene Ontology annotations

Any process that activates or increases the frequency, rate or extent of protein localization to nucleus.

Identifier: GO:1900182
Synonyms: activation of protein localization in nucleus; positive regulation of protein localisation to nucleus; positive regulation of protein localization in cell nucleus; positive regulation of protein localization in nucleus; up regulation of protein localisation to nucleus; up regulation of protein localization in cell nucleus
Parent terms: is a regulation of protein localization to nucleus; is a positive regulation of protein localization
Regulates: positively regulates protein localization to nucleus
Child terms with annotated genes: positive regulation of protein import into nucleus (4)
Aspect: biological process
Evidence codes: IDA direct assay; IMP mutant phenotype

Genes annotated directly (3):
- Parp1 (Poly-(ADP-ribose) polymerase 1): involved in, IMP PMID:24055367
- Nup154 (Nucleoporin 154kD): involved in, IDA PMID:9732281
- Nup358 (Nucleoporin 358kD): involved in, IMP (has input Met) PMID:27979731

Further genes annotated to more specific terms (3):
- Klp64D (Kinesin-like protein at 64D)
- p53 (p53)
- rempA (reduced mechanoreceptor potential A)
